GO term: regulation of hemocyte differentiation
Species: Drosophila melanogaster
Database: Gene Ontology annotations
Description: Any process that modulates the frequency, rate or extent of hemocyte differentiation.
Identifier: GO:0045610
Synonyms: regulation of arthropod blood cell differentiation
Parent terms: is a regulation of immune system process; is a regulation of cell differentiation; is a regulation of multicellular organismal process
Regulates: regulates hemocyte differentiation
Child terms with annotated genes: regulation of lamellocyte differentiation (11); regulation of crystal cell differentiation (13); negative regulation of hemocyte differentiation (19); positive regulation of hemocyte differentiation (7); regulation of plasmatocyte differentiation (4)
Aspect: biological process
Evidence codes: IMP mutant phenotype

Genes annotated directly (1):
- gcm (glial cells missing): involved in, IMP PMID:19598118

Further genes annotated to more specific terms (24):
Pten, cher, kn, heix, bnl, He, N, lz, Mlf, Pi3K92E, Ser, btl, gcm2, cact, srp, repo, dl, ush, neur, lwr, sl, wg, CSN5, DnaJ-1
